Organism: Homo sapiens
Source: Harmonizome dataset HMDB Metabolites of Enzymes
Set type: metabolite
Association: protein-metabolite associations by manual literature curation
Measurement: association by literature curation

Genes (34):
- LIPC (lipase C, hepatic type)
- APOC3 (apolipoprotein C3)
- DGAT1 (diacylglycerol O-acyltransferase 1)
- PNLIPRP1 (pancreatic lipase related protein 1)
- CEL (carboxyl ester lipase)
- PNLIP (pancreatic lipase)
- P4HB (prolyl 4-hydroxylase subunit beta)
- APOE (apolipoprotein E)
- LIPE (lipase E, hormone sensitive type)
- CD36 (CD36 molecule (CD36 blood group))
- CPT2 (carnitine palmitoyltransferase 2)
- CPT1B (carnitine palmitoyltransferase 1B)
- MOGAT3 (monoacylglycerol O-acyltransferase 3)
- APOA5 (apolipoprotein A5)
- LIPA (lipase A, lysosomal acid type)
- CETP (cholesteryl ester transfer protein)
- APOA4 (apolipoprotein A4)
- CES1 (carboxylesterase 1)
- SLC27A1 (solute carrier family 27 member 1)
- LIPF (lipase F, gastric type)
- PLB1 (phospholipase B1)
- PNPLA4 (patatin like domain 4, phospholipase and triacylglycerol lipase)
- LIPG (lipase G, endothelial type)
- MOGAT2 (monoacylglycerol O-acyltransferase 2)
- PNLIPRP2 (pancreatic lipase related protein 2 (gene/pseudogene))
- DGAT2 (diacylglycerol O-acyltransferase 2)
- APOB (apolipoprotein B)
- MTTP (microsomal triglyceride transfer protein)
- MOGAT1 (monoacylglycerol O-acyltransferase 1)
- MGLL (monoglyceride lipase)
- APOA1 (apolipoprotein A1)
- CPT1A (carnitine palmitoyltransferase 1A)
- LPL (lipoprotein lipase)
- PNPLA3 (patatin like domain 3, 1-acylglycerol-3-phosphate O-acyltransferase)

Gene set: TG(24:1(15Z)/20:1(11Z)/18:3(9Z,12Z,15Z))
Link: http://www.hmdb.ca/metabolites/HMDB52102
